Disease: Exfoliative dermatitis
Species: Homo sapiens
Database: DisGeNET, all sources
UMLS: C0011606
Class: Disease or Syndrome

Score 0.1 to 0.3 (39):
ALOX12B DSG1 KRT1 KRT10 RAG1 CERS3 ADA CD3D CD3E CD247 CD28 CTLA4 ERCC2 GJB2 IL2RG IL7R KIT LIG4 RAG2 RMRP SULT2B1 ADAM17 TGM1 TNFRSF1B MPDU1
EBP SPINK5 ABCA12 MBTPS2 CHD7 ALOXE3 DCLRE1C CARD14 SDR9C7 CYP4F22 PNPLA1 NIPAL4 GTF2H5 LIPN

Score below 0.1, mostly text-mined (25):
TRBV20OR9-2 IL17A VEGFA DPP4 DSP ENG ENO2 IL3 IL5 IVL KIR3DL2 PIK3CA PIK3CB PIK3CD PIK3CG RPE65 TP53 UVRAG TP63 CKAP4 IL17RA KLK5 ABHD5 TSPYL2 IL17F
